# increased histone H3-K4 dimethylation during vegetative growth

Organism: Schizosaccharomyces pombe
Source: PomBase single-locus phenotype annotations

A cellular process phenotype observed in the vegetative growth phase of the life cycle in which the dimethylation of lysine at position 4 of histone H3 occurs to a greater extent than normal.

Genes whose perturbation gives this phenotype (3):
- lsd1 (histone demethylase SWIRM1): lsd1delta (deletion, Chromatin immunoprecipitation experiment) PMID:17440621
- bub1 (protein kinase Bub1): bub1delta (deletion, Chromatin immunoprecipitation experiment) PMID:26804021
- sgo2 (shugoshin Sgo2): sgo2delta (deletion, Chromatin immunoprecipitation experiment) PMID:26804021

Further genes annotated to more specific terms (5):
- ago1 (argonaute)
- clr4 (histone lysine H3-K9 methyltransferase (Suv39) Clr4)
- cul4 (CLRC complex subunit, cullin 4)
- dcr1 (dicer)
- rpb2 (DNA-directed RNA polymerase II subunit Rpb2)

Identifier: FYPO:0005225
Synonyms: increased histone H3 K4 dimethylation during vegetative growth; increased histone H3K4 dimethylation during vegetative growth; increased histone H3K4me2 during vegetative growth; increased histone lysine H3 K4 dimethylation during vegetative growth
Parent terms: is a abnormal histone H3-K4 methylation during vegetative growth
Child terms with annotated genes: increased histone H3-K4 dimethylation at centromere outer repeat during vegetative growth (5)
